Phenotype: decreased interleukin-1 alpha secretion
Species: Mus musculus
Database: Mouse Genome Informatics, Mammalian Phenotype annotations of single-gene genotypes
Description: reduction in the production or release of an interleukin-1 subtype that occurs as a membrane-bound pro-protein form that is cleaved by proteases to form a secreted mature form; both membrane-bound and secreted forms of interleukin-1alpha are biologically active
Identifier: MP:0008655
Synonyms: decreased haematopoietin-1 secretion; decreased hematopoietin-1 secretion; decreased IL-1a secretion; decreased IL-1alpha secretion; decreased IL1 alpha secretion; decreased IL1a secretion
Parent terms: is a abnormal interleukin-1 alpha secretion

Genes whose perturbation gives this phenotype (6):
- Il33 (interleukin 33): Il33<tm1Snak>/Il33<tm1Snak> PMID:20937871
- Pycard (PYD and CARD domain containing): Pycard<tm1Vmd>/Pycard<tm1Vmd> PMID:15190255; Pycard<tm1Flv>/Pycard<tm1Flv> PMID:16546100
- Cxcl5 (C-X-C motif chemokine ligand 5): Cxcl5<tm1.1Mkch>/Cxcl5<tm1.1Mkch> PMID:24509076
- Casp4 (caspase 4, apoptosis-related cysteine peptidase): Casp4<tm1.1Vmd>/Casp4<tm1.1Vmd> PMID:22002608
- Cul5 (cullin 5): Cul5<tm1.1(KOMP)Vlcg>/Cul5<+> PMID:28522566
- Nlrp1b (NLR family, pyrin domain containing 1B): Nlrp1b<tm1Bhk>/Nlrp1b<tm1Bhk> PMID:22753929
